microRNA set: Astrocytoma
Species: Homo sapiens
Database: miEAA, MNDR precursor

microRNAs (555):
hsa-mir-99a, hsa-mir-208b, hsa-mir-1228, hsa-mir-450a-1, hsa-mir-184, hsa-mir-378e, hsa-mir-450a-2, hsa-mir-508, hsa-mir-153-1, hsa-mir-767, hsa-mir-501, hsa-mir-196b, hsa-mir-516a-1, hsa-mir-642b, hsa-mir-92b, hsa-mir-941-4, hsa-mir-1301, hsa-mir-637, hsa-mir-663a, hsa-mir-421, hsa-mir-214, hsa-mir-141, hsa-mir-362, hsa-mir-128-2, hsa-mir-513a-2,
hsa-mir-605, hsa-mir-196a-2, hsa-mir-301b, hsa-mir-518e, hsa-mir-874, hsa-mir-132, hsa-mir-188, hsa-mir-19b-2, hsa-mir-181a-2, hsa-mir-342, hsa-mir-196a-1, hsa-mir-1297, hsa-mir-524, hsa-mir-99b, hsa-mir-194-2, hsa-mir-615, hsa-mir-1469, hsa-mir-451a, hsa-mir-29b-1, hsa-mir-378b, hsa-mir-95, hsa-mir-622, hsa-mir-517a, hsa-mir-515-2, hsa-mir-103b-1,
hsa-mir-320c-1, hsa-let-7i, hsa-mir-1307, hsa-mir-1972-1, hsa-mir-1271, hsa-mir-517c, hsa-mir-27a, hsa-mir-638, hsa-mir-519a-1, hsa-mir-1302-8, hsa-mir-154, hsa-mir-1246, hsa-mir-484, hsa-mir-378h, hsa-mir-571, hsa-mir-487b, hsa-mir-365a, hsa-mir-3148, hsa-mir-330, hsa-mir-34b, hsa-mir-527, hsa-mir-340, hsa-mir-409, hsa-mir-506, hsa-mir-922,
hsa-mir-133a-1, hsa-mir-101-2, hsa-mir-516a-2, hsa-mir-125b-1, hsa-mir-221, hsa-mir-512-2, hsa-mir-520d, hsa-mir-1181, hsa-mir-24-2, hsa-let-7d, hsa-mir-659, hsa-mir-3186, hsa-mir-299, hsa-mir-373, hsa-mir-216a, hsa-let-7g, hsa-mir-483, hsa-mir-505, hsa-mir-485, hsa-mir-92a-2, hsa-mir-662, hsa-mir-28, hsa-mir-491, hsa-mir-10b, hsa-mir-3622a,
hsa-mir-375, hsa-mir-1322, hsa-mir-509-3, hsa-mir-146a, hsa-mir-7-1, hsa-mir-1233-1, hsa-mir-635, hsa-mir-944, hsa-mir-567, hsa-mir-320c-2, hsa-mir-335, hsa-mir-376a-2, hsa-mir-2861, hsa-mir-103a-1, hsa-mir-302f, hsa-mir-514a-1, hsa-mir-873, hsa-mir-512-1, hsa-mir-152, hsa-mir-711, hsa-mir-570, hsa-mir-151b, hsa-mir-2110, hsa-mir-16-1, hsa-mir-628,
hsa-mir-369, hsa-mir-181b-2, hsa-mir-378d-1, hsa-mir-499a, hsa-mir-621, hsa-mir-376a-1, hsa-mir-200a, hsa-mir-487a, hsa-mir-92a-1, hsa-mir-372, hsa-mir-518b, hsa-mir-370, hsa-mir-591, hsa-mir-550b-2, hsa-mir-135b, hsa-mir-3675, hsa-mir-1293, hsa-mir-151a, hsa-mir-7-3, hsa-mir-329-1, hsa-mir-614, hsa-mir-185, hsa-mir-9-2, hsa-mir-760, hsa-mir-125a,
hsa-mir-136, hsa-mir-522, hsa-mir-486-1, hsa-mir-452, hsa-mir-1202, hsa-mir-518a-2, hsa-mir-646, hsa-mir-519b, hsa-mir-519d, hsa-mir-298, hsa-mir-593, hsa-mir-383, hsa-mir-641, hsa-mir-31, hsa-mir-599, hsa-mir-619, hsa-mir-20a, hsa-mir-3940, hsa-mir-199b, hsa-mir-187, hsa-mir-550a-2, hsa-mir-17, hsa-mir-490, hsa-let-7a-3, hsa-mir-518c,
hsa-mir-708, hsa-mir-29b-2, hsa-mir-1227, hsa-mir-500a, hsa-mir-1-1, hsa-mir-503, hsa-mir-1302-6, hsa-mir-411, hsa-mir-655, hsa-mir-611, hsa-mir-1299, hsa-mir-636, hsa-mir-1302-4, hsa-mir-128-1, hsa-mir-520h, hsa-mir-30d, hsa-mir-101-1, hsa-mir-642a, hsa-mir-9-3, hsa-let-7c, hsa-mir-24-1, hsa-mir-1184-1, hsa-mir-519c, hsa-mir-509-2, hsa-mir-210,
hsa-mir-1207, hsa-mir-885, hsa-mir-523, hsa-mir-1-2, hsa-mir-664a, hsa-mir-215, hsa-mir-410, hsa-mir-26a-2, hsa-mir-601, hsa-mir-217, hsa-mir-488, hsa-mir-942, hsa-mir-516b-1, hsa-mir-1245b, hsa-mir-520c, hsa-mir-16-2, hsa-mir-548a-1, hsa-mir-323b, hsa-mir-361, hsa-mir-564, hsa-mir-216b, hsa-mir-454, hsa-mir-660, hsa-mir-130a, hsa-mir-583,
hsa-mir-1266, hsa-mir-3151, hsa-mir-181c, hsa-mir-519a-2, hsa-mir-4257, hsa-mir-3189, hsa-mir-548a-2, hsa-mir-585, hsa-mir-135a-2, hsa-mir-663b, hsa-mir-1231, hsa-mir-205, hsa-mir-493, hsa-mir-1471, hsa-mir-431, hsa-mir-514a-3, hsa-mir-325, hsa-mir-378d-2, hsa-mir-142, hsa-mir-548d-1, hsa-mir-320b-1, hsa-mir-182, hsa-mir-153-2, hsa-mir-532, hsa-mir-33a,
hsa-mir-199a-1, hsa-mir-520e, hsa-mir-183, hsa-mir-1273c, hsa-mir-577, hsa-mir-379, hsa-mir-494, hsa-mir-520f, hsa-mir-3925, hsa-mir-519e, hsa-mir-937, hsa-mir-1302-3, hsa-mir-7-2, hsa-mir-1249, hsa-mir-592, hsa-mir-582, hsa-mir-498, hsa-mir-489, hsa-mir-518a-1, hsa-mir-367, hsa-mir-23b, hsa-let-7e, hsa-mir-376c, hsa-mir-526a-1, hsa-mir-181a-1,
hsa-mir-1285-2, hsa-mir-197, hsa-mir-502, hsa-mir-200b, hsa-mir-18b, hsa-mir-320b-2, hsa-mir-106b, hsa-mir-193a, hsa-mir-545, hsa-mir-513c, hsa-mir-935, hsa-mir-520g, hsa-mir-616, hsa-mir-640, hsa-mir-127, hsa-mir-525, hsa-mir-30e, hsa-mir-3196, hsa-mir-378f, hsa-mir-297, hsa-mir-296, hsa-mir-433, hsa-mir-345, hsa-mir-155, hsa-mir-218-2,
hsa-mir-26a-1, hsa-mir-509-1, hsa-mir-3179-3, hsa-mir-551a, hsa-mir-139, hsa-mir-657, hsa-mir-647, hsa-mir-889, hsa-mir-376b, hsa-mir-550a-1, hsa-mir-422a, hsa-mir-515-1, hsa-mir-30b, hsa-mir-150, hsa-mir-718, hsa-mir-1915, hsa-mir-1234, hsa-mir-550a-3, hsa-mir-671, hsa-mir-339, hsa-mir-137, hsa-mir-516b-2, hsa-let-7a-2, hsa-mir-600, hsa-mir-27b,
hsa-mir-211, hsa-mir-569, hsa-mir-300, hsa-mir-423, hsa-mir-675, hsa-mir-377, hsa-mir-33b, hsa-mir-301a, hsa-mir-3130-2, hsa-mir-378a, hsa-mir-190a, hsa-mir-198, hsa-mir-608, hsa-mir-451b, hsa-mir-511, hsa-mir-627, hsa-mir-661, hsa-mir-15b, hsa-mir-25, hsa-mir-629, hsa-mir-544a, hsa-mir-1305, hsa-let-7b, hsa-mir-106a, hsa-mir-191,
hsa-mir-633, hsa-mir-598, hsa-mir-125b-2, hsa-mir-98, hsa-mir-378i, hsa-mir-149, hsa-mir-337, hsa-mir-3616, hsa-mir-590, hsa-mir-193b, hsa-mir-574, hsa-mir-504, hsa-mir-1287, hsa-mir-521-2, hsa-mir-449b, hsa-mir-302b, hsa-mir-658, hsa-mir-129-1, hsa-mir-124-3, hsa-mir-550b-1, hsa-mir-381, hsa-mir-572, hsa-mir-30c-1, hsa-mir-3613, hsa-mir-1285-1,
hsa-mir-34a, hsa-mir-96, hsa-mir-30a, hsa-mir-320d-2, hsa-mir-378g, hsa-mir-744, hsa-mir-1290, hsa-mir-602, hsa-mir-105-1, hsa-mir-584, hsa-mir-105-2, hsa-mir-548a-3, hsa-mir-29a, hsa-mir-23a, hsa-mir-222, hsa-mir-384, hsa-mir-194-1, hsa-mir-190b, hsa-mir-766, hsa-mir-1258, hsa-mir-140, hsa-mir-1183, hsa-mir-302d, hsa-mir-22, hsa-mir-126,
hsa-mir-130b, hsa-mir-331, hsa-mir-518d, hsa-mir-933, hsa-mir-765, hsa-mir-1237, hsa-mir-200c, hsa-mir-100, hsa-mir-603, hsa-mir-652, hsa-mir-1245a, hsa-mir-548c, hsa-mir-1296, hsa-let-7a-1, hsa-mir-320d-1, hsa-mir-302c, hsa-mir-328, hsa-mir-124-1, hsa-mir-103b-2, hsa-mir-499b, hsa-mir-34c, hsa-mir-1275, hsa-mir-1286, hsa-mir-1260a, hsa-mir-648,
hsa-mir-374b, hsa-mir-625, hsa-mir-526a-2, hsa-mir-195, hsa-mir-135a-1, hsa-mir-26b, hsa-mir-204, hsa-mir-146b, hsa-mir-320e, hsa-mir-181b-1, hsa-mir-624, hsa-mir-548b, hsa-mir-133a-2, hsa-mir-3179-1, hsa-mir-124-2, hsa-mir-510, hsa-mir-338, hsa-mir-1236, hsa-mir-1233-2, hsa-mir-589, hsa-mir-758, hsa-mir-668, hsa-mir-492, hsa-mir-1247, hsa-mir-432,
hsa-mir-2355, hsa-mir-507, hsa-mir-513a-1, hsa-mir-19b-1, hsa-mir-329-2, hsa-mir-514a-2, hsa-mir-302e, hsa-mir-320a, hsa-mir-147a, hsa-mir-30c-2, hsa-mir-941-1, hsa-mir-302a, hsa-mir-3179-2, hsa-mir-513b, hsa-mir-521-1, hsa-mir-542, hsa-mir-19a, hsa-mir-520a, hsa-let-7f-2, hsa-mir-612, hsa-mir-1302-7, hsa-mir-495, hsa-mir-324, hsa-mir-656, hsa-mir-224,
hsa-mir-143, hsa-mir-1302-5, hsa-mir-15a, hsa-mir-1180, hsa-mir-1302-2, hsa-mir-382, hsa-mir-575, hsa-mir-520b, hsa-mir-450b, hsa-mir-122, hsa-mir-1909, hsa-mir-145, hsa-mir-138-1, hsa-mir-138-2, hsa-mir-203a, hsa-mir-455, hsa-mir-148a, hsa-mir-1256, hsa-mir-552, hsa-mir-192, hsa-mir-425, hsa-mir-29c, hsa-mir-103a-2, hsa-mir-199a-2, hsa-mir-212,
hsa-mir-107, hsa-mir-1827, hsa-mir-429, hsa-mir-144, hsa-mir-941-3, hsa-mir-632, hsa-mir-424, hsa-mir-208a, hsa-mir-134, hsa-mir-223, hsa-mir-1303, hsa-mir-147b, hsa-mir-3163, hsa-mir-186, hsa-mir-539, hsa-mir-938, hsa-mir-323a, hsa-mir-1302-1, hsa-mir-548d-2, hsa-mir-363, hsa-mir-449a, hsa-mir-202, hsa-mir-20b, hsa-mir-630, hsa-mir-21,
hsa-mir-148b, hsa-mir-10a, hsa-let-7f-1, hsa-mir-595, hsa-mir-526b, hsa-mir-93, hsa-mir-378c, hsa-mir-561, hsa-mir-769, hsa-mir-497, hsa-mir-544b, hsa-mir-500b, hsa-mir-1224, hsa-mir-654, hsa-mir-1323, hsa-mir-181d, hsa-mir-365b, hsa-mir-371a, hsa-mir-518f, hsa-mir-32, hsa-mir-374a, hsa-mir-218-1, hsa-mir-1229, hsa-mir-129-2, hsa-mir-448,
hsa-mir-9-1, hsa-mir-3130-1, hsa-mir-18a, hsa-mir-449c, hsa-mir-1288
